mitochondrial RNA 3'-end processing
Candidozyma auris, Gene Ontology annotations

Any process involved in forming the mature 3' end of an RNA molecule transcribed from a mitochondrial genome; occurs in the mitochondrion.

Identifier: GO:0000965
Parent terms: is a mitochondrial RNA processing; is a RNA 3'-end processing
Child terms with annotated genes: mitochondrial tRNA 3'-end processing (1)
Aspect: biological process
Evidence codes: IEA electronic annotation

Genes annotated directly (1):
- B9J08_003727: acts upstream of or within, IEA

Further genes annotated to more specific terms (1):
- B9J08_002044
